apical protein localization
Homo sapiens, Harmonizome dataset GO Biological Process Annotations 2025

Any process in which a protein is transported to, or maintained in, apical regions of the cell. (Gene Ontology, GO_0045176)

Link: http://amigo.geneontology.org/amigo/term/GO:0045176
Set type: biological process
Association: gene-biological process associations from curated gene annotations
Measurement: association by literature curation

Genes (10):
ATP8B1, CELSR1, GOPC, INSC, JAM3, POTEF, SHROOM2, SHROOM3, TIRAP, VANGL2
